GO term: cystathionine beta-synthase activity
Species: Drosophila melanogaster
Database: Gene Ontology annotations
Description: Catalysis of the reaction: L-serine + L-homocysteine = cystathionine + H2O.
Identifier: GO:0004122
Parent terms: is a hydro-lyase activity
Aspect: molecular function
Evidence codes: IBA biological aspect of ancestor; IDA direct assay; IEA electronic annotation

Genes annotated directly (1):
- Cbs (Cystathionine beta-synthase): enables, IDA PMID:21930912; IEA; IBA
